PMC3102637-1471-2105-12-99-S2.XLSX-11 Sigpathways In AA P 0 001-Unnamed 14 TEAD1
Homo sapiens, Enrichr library Rummagene transcription factors

Study: PMC3102637
Set type: gene sets mined from supplementary tables of open-access papers
Resource: https://rummagene.com/

Genes (9):
- ADCY2 (adenylate cyclase 2)
- ADCY8 (adenylate cyclase 8)
- ADCY9 (adenylate cyclase 9)
- CHRM3 (cholinergic receptor muscarinic 3)
- COL3A1 (collagen type III alpha 1 chain)
- DSC2 (desmocollin 2)
- GNAI1 (G protein subunit alpha i1)
- GNAQ (G protein subunit alpha q)
- SEMA3C (semaphorin 3C)
